Organism: Bos taurus
Source: Gene Ontology annotations
Aspect: molecular function
Evidence codes: IBA biological aspect of ancestor; IEA electronic annotation

Genes annotated directly (1):
- PRODH2 (proline dehydrogenase 2): enables, IBA; IEA

Further genes annotated to more specific terms (3):
- PRODH (proline dehydrogenase 1)
- ETFDH (electron transfer flavoprotein dehydrogenase)
- AIFM2 (AIF family member 2)

GO term: oxidoreductase activity, acting on the CH-NH group of donors, quinone or similar compound as acceptor
Catalysis of an oxidation-reduction (redox) reaction in which a CH-NH group acts as a hydrogen or electron donor and reduces quinone or similar compound.
Identifier: GO:0016649
Parent terms: is a oxidoreductase activity, acting on the CH-NH group of donors
Child terms with annotated genes: electron-transferring-flavoprotein dehydrogenase activity (2); proline dehydrogenase activity (2)
